Organism: Homo sapiens
Source: Harmonizome dataset GDSC Cell Line Gene Expression Profiles
Set type: cell line
Association: gene-cell line associations by differential expression of gene across cell lines
Measurement: gene expression by microarray

High expression (147):
- OLFML1 (olfactomedin like 1)
- ZMYM6 (zinc finger MYM-type containing 6)
- SUPV3L1 (Suv3 like RNA helicase)
- TBK1 (TANK binding kinase 1)
- NME7 (NME/NM23 family member 7)
- PSG3 (pregnancy specific beta-1-glycoprotein 3)
- ZNF480 (zinc finger protein 480)
- NFYB (nuclear transcription factor Y subunit beta)
- DRAM1 (DNA damage regulated autophagy modulator 1)
- PSG4 (pregnancy specific beta-1-glycoprotein 4)
- PSG7 (pregnancy specific beta-1-glycoprotein 7)
- TMOD3 (tropomodulin 3)
- ZFY (zinc finger protein Y-linked)
- AFF1 (ALF transcription elongation factor 1)
- WWC1 (WW and C2 domain containing 1)
- HYI (hydroxypyruvate isomerase (putative))
- NPPB (natriuretic peptide B)
- TNFSF18 (TNF superfamily member 18)
- DNAJB4 (DnaJ heat shock protein family (Hsp40) member B4)
- CPA4 (carboxypeptidase A4)
- SLC38A6 (solute carrier family 38 member 6)
- PSG2 (pregnancy specific beta-1-glycoprotein 2)
- HSPBAP1 (HSPB1 associated protein 1)
- HACD1 (3-hydroxyacyl-CoA dehydratase 1)
- NFE2L3 (NFE2 like bZIP transcription factor 3)
- TSPAN3 (tetraspanin 3)
- YAF2 (YY1 associated factor 2)
- STAT2 (signal transducer and activator of transcription 2)
- CALB2 (calbindin 2)
- PSG1 (pregnancy specific beta-1-glycoprotein 1)
- CADM3 (cell adhesion molecule 3)
- HSD3B1 (hydroxy-delta-5-steroid dehydrogenase, 3 beta- and steroid delta-isomerase 1)
- IFNAR1 (interferon alpha and beta receptor subunit 1)
- DAAM1 (dishevelled associated activator of morphogenesis 1)
- ZNF83 (zinc finger protein 83)
- PDCD1LG2 (programmed cell death 1 ligand 2)
- H2BC4 (H2B clustered histone 4)
- SLC22A5 (solute carrier family 22 member 5)
- PSG6 (pregnancy specific beta-1-glycoprotein 6)
- PIGB (phosphatidylinositol glycan anchor biosynthesis class B)
- APH1B (aph-1B gamma-secretase subunit)
- H4C8 (H4 clustered histone 8)
- UNC50 (unc-50 inner nuclear membrane RNA binding protein)
- SLC22A4 (solute carrier family 22 member 4)
- C1S (complement C1s)
- SLC16A1 (solute carrier family 16 member 1)
- BDKRB1 (bradykinin receptor B1)
- SULF1 (sulfatase 1)
- MELTF (melanotransferrin)
- PSG9 (pregnancy specific beta-1-glycoprotein 9)
- XPC (XPC complex subunit, DNA damage recognition and repair factor)
- PSG5 (pregnancy specific beta-1-glycoprotein 5)
- H2BC6 (H2B clustered histone 6)
- IFIT2 (interferon induced protein with tetratricopeptide repeats 2)
- ZNF550 (zinc finger protein 550)
- SLFN12 (schlafen family member 12)
- PDPN (podoplanin)
- PTTG2 (pituitary tumor-transforming 2)
- STAM (signal transducing adaptor molecule)
- TDP2 (tyrosyl-DNA phosphodiesterase 2)
- LIMA1 (LIM domain and actin binding 1)
- UPK3B (uroplakin 3B)
- RNF111 (ring finger protein 111)
- NT5E (5'-nucleotidase ecto)
- VPS26C (VPS26 endosomal protein sorting factor C)
- OSMR (oncostatin M receptor)
- SUV39H2 (SUV39H2 histone lysine methyltransferase)
- GTF2H1 (general transcription factor IIH subunit 1)
- SOD2 (superoxide dismutase 2)
- MAP4K3 (mitogen-activated protein kinase kinase kinase kinase 3)
- TLK1 (tousled like kinase 1)
- CYB5R1 (cytochrome b5 reductase 1)
- TMEM14B (transmembrane protein 14B)
- DSE (dermatan sulfate epimerase)
- BPESC1 (blepharophimosis, epicanthus inversus and ptosis candidate 1)
- CLIP1 (CAP-Gly domain containing linker protein 1)
- IQGAP1 (IQ motif containing GTPase activating protein 1)
- CYBRD1 (cytochrome b reductase 1)
- SAA4 (serum amyloid A4, constitutive)
- OBP2A (odorant binding protein 2A)
- CFB (complement factor B)
- OAZ2 (ornithine decarboxylase antizyme 2)
- KIR2DS5 (killer cell immunoglobulin like receptor, two Ig domains and short cytoplasmic tail 5)
- CDKN2B (cyclin dependent kinase inhibitor 2B)
- GDF5 (growth differentiation factor 5)
- IFIT3 (interferon induced protein with tetratricopeptide repeats 3)
- PPME1 (protein phosphatase methylesterase 1)
- ZSCAN31 (zinc finger and SCAN domain containing 31)
- ZNF230 (zinc finger protein 230)
- MATN2 (matrilin 2)
- FADS3 (fatty acid desaturase 3)
- RAB8B (RAB8B, member RAS oncogene family)
- CLN5 (CLN5 lysosomal BMP synthase)
- VTN (vitronectin)
- ZNF665 (zinc finger protein 665)
- TNIP3 (TNFAIP3 interacting protein 3)
- HEG1 (heart development protein with EGF like domains 1)
- ALDH1A2 (aldehyde dehydrogenase 1 family member A2)
- CRNN (cornulin)
- XAF1 (XIAP associated factor 1)
- EDA2R (ectodysplasin A2 receptor)
- BLZF1 (basic leucine zipper nuclear factor 1)
- SCAND2P (SCAN domain containing 2 pseudogene)
- PCYT1A (phosphate cytidylyltransferase 1A, choline)
- ATG7 (autophagy related 7)
- NOCT (nocturnin)
- RECK (reversion inducing cysteine rich protein with kazal motifs)
- FGD6 (FYVE, RhoGEF and PH domain containing 6)
- PARVA (parvin alpha)
- TRAPPC3 (trafficking protein particle complex subunit 3)
- CSF1 (colony stimulating factor 1)
- ITSN1 (intersectin 1)
- WNT2B (Wnt family member 2B)
- CDH4 (cadherin 4)
- AFAP1 (actin filament associated protein 1)
- EVI2A (ecotropic viral integration site 2A)
- PLSCR4 (phospholipid scramblase 4)
- CRIM1 (cysteine rich transmembrane BMP regulator 1)
- MBD5 (methyl-CpG binding domain protein 5)
- TEAD1 (TEA domain transcription factor 1)
- KNL1 (kinetochore scaffold 1)
- LARP4 (La ribonucleoprotein 4)
- PROP1 (PROP paired-like homeobox 1)
- GCLM (glutamate-cysteine ligase modifier subunit)
- DYNC1H1 (dynein cytoplasmic 1 heavy chain 1)
- SERPINE1 (serpin family E member 1)
- FKBP15 (FKBP prolyl isomerase family member 15)
- AGGF1 (angiogenic factor with G-patch and FHA domains 1)
- WTAP (WT1 associated protein)
- CDH11 (cadherin 11)
- BNC1 (basonuclin zinc finger protein 1)
- PDZD7 (PDZ domain containing 7)
- LHFPL2 (LHFPL tetraspan subfamily member 2)
- MARCHF5 (membrane associated ring-CH-type finger 5)
- DLG1 (discs large MAGUK scaffold protein 1)
- IL6 (interleukin 6)
- ERCC6 (ERCC excision repair 6, chromatin remodeling factor)
- ADAMTS3 (ADAM metallopeptidase with thrombospondin type 1 motif 3)
- SLC66A3 (solute carrier family 66 member 3)
- PTGIS (prostaglandin I2 synthase)
- VGLL3 (vestigial like family member 3)
- SAA1 (serum amyloid A1)
- IFIT1 (interferon induced protein with tetratricopeptide repeats 1)
- CEMIP (cell migration inducing hyaluronidase 1)
- HPS5 (HPS5 biogenesis of lysosomal organelles complex 2 subunit 2)
- POP4 (POP4 ribonuclease P/MRP subunit)
- ANTXR1 (ANTXR cell adhesion molecule 1)

Low expression (265):
GNRHR, BAP1, HDAC6, BCS1L, POLR3D, H3-3A, TBC1D31, ARF1, CASZ1, HMGXB4, TRERF1, MTARC2, IGFLR1, NPRL2, CENPB, HOOK2, OXCT2, SMARCAL1, PDPK1, KYNU, RALY, SLIT1, ZC3H7B, MARK2, FH,
CSF1R, OAZ3, STRN4, PDE3B, TAFAZZIN, JRK, GUCY1B2, RNPEPL1, ZNF142, ANGPT2, TRPC5, IL2, PMFBP1, POLR1E, EPRS1, NF2, BDH1, NOC2L, PDE6C, SAMM50, SGF29, PAM16, SLCO1B3, LCMT1, ARHGAP11A,
SEMA3G, TECR, STN1, NTHL1, TBC1D10B, RBM15, DSCC1, PDSS1, MON1B, TXN2, CC2D1A, TRMT9B, NDUFA6, RPS21, NFKBIL1, GTF2A1, LRRC8B, SOX12, ANGPT4, MAP2K6, QTRT1, IDH3B, NDUFS1, KRAS, TTLL12,
VPS16, HMGB1, NOP56, RPS15A, PRR7, TSC22D3, TELO2, RNPS1, STK17B, NUBP2, SULT1A3, IMPDH1, CYP2R1, NRF1, PMVK, SNRPN, THOC5, PAQR4, RPL27A, RPS20, SPSB3, RBPJ, SRRM2, SPATA1, TMC7,
SEMA3A, PIN1P1, LEF1, WAS, PLCH1, AIP, FCGR2A, XRCC6, NT5DC2, GPR19, PRKACG, FABP3, AKAP8, ACOT8, TAB1, TUFM, KLK3, PLK1, APOD, ATL2, MTMR7, STOML2, RAC3, CPAP, CLCN2,
TNPO2, IPO13, HDHD5, FYB1, PBRM1, HSD17B6, GMDS, TBL3, RPS11, RASSF1, PRKCSH, RPS2, ELOB, PTMA, DNAI7, NEUROG2, PPEF1, SH2B1, GPATCH2, TARBP1, EIF3L, CSNK2A1, CKLF, UNC93B1, INHBC,
ITGA2B, NSUN6, MFN2, CSPP1, FRAT2, VEZT, RPS4X, SNRPD3, SUN2, CDK5RAP3, RPS16, THAP9, ARL3, CCL16, IL23A, IDH2, ACO2, TFIP11, PPOX, CYP2U1, MACO1, MAPK8IP3, PTGES2, RPL37, ZNF593,
PRCP, NPY, SLC43A1, SGSM3, FCN3, CIDEB, CCDC28B, SERTAD2, HESX1, CSHL1, DGCR5, WIZ, USP7, DCK, ZNF280A, PAPSS1, RPS18, RPS8, DIP, APBB3, NAA80, RHOT2, NDE1, H3C1, LHX6,
RPS27, ADAM29, SPAG8, RPS7, SLC52A2, GUK1, CDK11B, TBCB, THAP11, SLC1A7, HTT, NARF, THAP7, SFRP5, CFHR5, SLC25A15, PDE8B, HAUS2, FARSA, F2RL2, PPFIA3, DCHS1, CIAPIN1, CD7, TSPYL5,
DCPS, SULT2B1, FRAT1, KLHL28, SEMA3D, HACL2, KIF22, MRPL4, KCNH6, CLEC16A, SLC16A10, ZBTB5, LILRA6, MYB, INSR, ZBTB35, EXOC6B, CCK, DRD1, MEN1, SCRG1, NUP214, DCTN3, PDGFB, DHPS,
NDUFAB1, GCDH, DDX49, RPL37A, DDX25, FBXO7, GGA1, ITPA, NENF, S100A1, FGF20, DNMT1, NAGA, ZNF124, RPL5

Gene list: NCI-H226
